negative regulation of alpha-beta T cell proliferation
Xenopus tropicalis, Gene Ontology annotations

Any process that stops, prevents, or reduces the frequency, rate or extent of alpha-beta T cell proliferation.

Identifier: GO:0046642
Synonyms: down regulation of alpha-beta T cell proliferation; down-regulation of alpha-beta T cell proliferation; downregulation of alpha-beta T cell proliferation; negative regulation of alpha-beta T lymphocyte proliferation; negative regulation of alpha-beta T-cell proliferation; negative regulation of alpha-beta T-lymphocyte proliferation
Parent terms: is a negative regulation of T cell proliferation; is a negative regulation of alpha-beta T cell activation; is a regulation of alpha-beta T cell proliferation
Regulates: negatively regulates alpha-beta T cell proliferation
Child terms with annotated genes: negative regulation of CD4-positive, alpha-beta T cell proliferation (4)
Aspect: biological process
Evidence codes: IBA biological aspect of ancestor

Genes annotated directly (1):
- tnfrsf14 (TNF receptor superfamily member 14): involved in, IBA

Further genes annotated to more specific terms (4):
lgals9, lgals9b, lgals9c, LOC105945375
